leukemia cell
Rattus norvegicus, TISSUES (Jensen lab), knowledge channel; confidence from 1 to 5

A cancer cell of the white blood cells. Leukaemias are grouped by how quickly the disease develops (acute or chronic) as well as by the type of blood cell that is affected.

Identifier: BTO:0001271
Parent terms: is a blood cancer cell
Aspect: BrendaTissueOBO

Genes annotated directly (3):
- Fkbp4 (FKBP prolyl isomerase 4): confidence 4, UniProtKB-RC
- Hist1h2ah (histone cluster 1 H2A family member H): confidence 4, UniProtKB-RC
- Hist1h2ah-2: confidence 4, UniProtKB-RC
